# GET complex

Organism: Macaca mulatta
Source: Gene Ontology annotations
Aspect: cellular component
Evidence codes: IBA biological aspect of ancestor; IEA electronic annotation

An endoplasmic reticulum protein-containing complex that is conserved in eukaryotics and that mediates the insertion of tail-anchored proteins into the ER membrane. In yeast, includes Get1p, Get2p and Get3p proteins.

Genes annotated directly (3):
- CAMLG (calcium modulating ligand): part of, IBA; IEA
- GET1 (guided entry of tail-anchored proteins factor 1): part of, IBA
- GET3 (guided entry of tail-anchored proteins factor 3, ATPase): part of, IEA; IBA

Identifier: GO:0043529
Parent terms: is a endoplasmic reticulum protein-containing complex
